Organism: Homo sapiens
Source: DisGeNET, all sources
Class: Disease or Syndrome

Score below 0.1, mostly text-mined (6):
CYLD, TNMD, MFT2, PRNP, TRBV20OR9-2, TYR

Disease: Transmissible mink encephalopathy
UMLS: C0276640
